proteasome core complex, alpha-subunit complex
Canis lupus familiaris, Gene Ontology annotations

The proteasome core subcomplex that constitutes the two outer rings of the proteasome core complex. An example of this component is found in Mus musculus.

Identifier: GO:0019773
Parent terms: is a intracellular protein-containing complex; part of proteasome core complex
Aspect: cellular component
Evidence codes: IBA biological aspect of ancestor; IEA electronic annotation

Genes annotated directly (5):
- A0A8I3PDH7: part of, IBA; IEA
- A0A8I3PTK5: part of, IBA; IEA
- PSMA1 (proteasome 20S subunit alpha 1): part of, IEA
- PSMA3 (proteasome 20S subunit alpha 3): part of, IEA
- PSMA5 (proteasome 20S subunit alpha 5): part of, IEA

Genes annotated directly: part of, IEA; IBA (13):
- LOC119879604 (proteasome subunit alpha type-1-like)
- PSMA7 (proteasome 20S subunit alpha 7)
- PSMA4 (proteasome 20S subunit alpha 4)
- A0A8I3MY25
- LOC100686569 (proteasome subunit alpha type-6-like)
- A0A8I3PX29
- LOC102152879 (proteasome subunit alpha type-1-like)
- A0A8I3MFE6
- PSMA2 (proteasome 20S subunit alpha 2)
- A0A8I3P4P9
- A0A8I3RWS2
- PSMA8 (proteasome 20S subunit alpha 8)
- A0A8I3PJW0
